Phenotype: cranial nerve development
Species: Danio rerio
Database: ZFIN single-gene phenotypes, by affected structure or process
Description: The process whose specific outcome is the progression of the cranial nerves over time, from its formation to the mature structure. The cranial nerves are composed of twelve pairs of nerves that emanate from the nervous tissue of the hindbrain. These nerves are sensory, motor, or mixed in nature, and provide the motor and general sensory innervation of the head, neck and viscera. They mediate vision, hearing, olfaction and taste and carry the parasympathetic innervation of the autonomic ganglia that control visceral functions.
Identifier: GO:0021545
Parent terms: is a nerve development
Child terms with annotated genes: olfactory nerve development (5); optic nerve development (8); oculomotor nerve development (1); trigeminal nerve development (1); facial nerve development (6); cranial nerve morphogenesis (10); cranial nerve maturation (1); lateral line nerve development (14); cranial ganglion development (3)
Aspect: biological process

Genes whose perturbation gives this phenotype (1):
- spg11 (SPG11 vesicle trafficking associated, spatacsin): (disrupted) WT + MO1-spg11 ZDB-PUB-100420-31

Further genes annotated to more specific terms (38):
adgrg6 aldh1a2 anos1a bace1 cdh2 cdh4 celsr2 chn1 diras1a diras1b dlx5a eif2b3 fgfr1a gli2a hoxb1a islr2 kifbp lrrn1 mdga2a med12 mmp25b ndrg4 neurog1 nrg1 nsfa
pax2a prnprs3 rb1 rest scrib sec63 si:ch211-170a17.1 six6a slit2 sox32 st8sia6 tcf15 vangl2
